positive regulation of autophagy (GO:0010508)
Sus scrofa, miEAA, GO Annotations indirect mature

microRNAs (1):
ssc-miR-27b-3p
